Organism: Mus musculus
Source: Alliance of Genome Resources disease annotations
Evidence codes: IEA electronic annotation

Associated genes (1):
- Atp6v0a2 (ATPase, H+ transporting, lysosomal V0 subunit A2): implicated via orthology, IEA based on ATP6V0A2 (Hsa)

Disease: wrinkly skin syndrome
A syndrome characterized by sagging or wrinkly skin, reduced skin elasticity, delayed closure of the fontanel, typically mild developmental delay, and variable other skeletal, neurological and facial features that has material basis in homozygous or compound heterozygous mutation in the ATP6V0A2 gene on chromosome 12q24.31.
Identifier: DOID:0112171
Synonyms: WSS
Parent terms: is a autosomal recessive disease; is a syndrome; is a cutis laxa
